Organism: Rattus norvegicus
Source: Gene Ontology annotations
Aspect: biological process
Evidence codes: IBA biological aspect of ancestor; IEA electronic annotation; IMP mutant phenotype; ISO sequence orthology; ISS sequence or structural similarity

Genes annotated directly (9):
- Ulk1 (unc-51 like autophagy activating kinase 1): acts upstream of or within, ISO | involved in, ISO
- Nbr1 (NBR1, autophagy cargo receptor): involved in, ISS; IBA; ISO
- Plaa (phospholipase A2, activating protein): involved in, ISS; IBA; IEA; ISO
- Atg5 (autophagy related 5): acts upstream of or within, ISO | involved in, IEA; ISO
- Rab2a (RAB2A, member RAS oncogene family): involved in, ISS; ISO
- Yod1 (YOD1 deubiquitinase): involved in, ISS; ISO
- Becn1 (beclin 1): acts upstream of or within, ISO | involved in, ISS; IEA; ISO
- Hdac10 (histone deacetylase 10): involved in, ISS; ISO
- Myo5a (myosin VA): involved in, IMP PMID:29217155

Genes annotated directly: involved in, IEA (7):
Vps41, Stam2, Stam, Pik3r4, Vps25, Vps37b, Vps37c

Genes annotated directly: involved in, IEA; ISO (6):
Atg14, Map1lc3a, Rab2b, Tecpr1, Ubxn6, Zfyve1

Genes annotated directly: acts upstream of or within, ISO (6):
Atg3, Atg7, Cln3, Pik3c2a, Pik3c2b, Tp53inp2

Genes annotated directly: involved in, ISO (7):
Atg16l2, Map1lc3b, Atg16l1, Ubqln1, Tmem74, Atg12, Tbc1d5

Genes annotated directly: involved in, IBA (8):
- Ei24 (EI24, autophagy associated transmembrane protein)
- Rab3gap2 (RAB3 GTPase activating non-catalytic protein subunit 2)
- Uvrag (UV radiation resistance associated)
- Vps13a (vacuolar protein sorting 13 homolog A)
- Vps13c (vacuolar protein sorting 13 homolog C)
- Vps13d (vacuolar protein sorting 13 homolog D)
- Vti1a (vesicle transport through interaction with t-SNAREs 1A)
- Vti1b (vesicle transport through interaction with t-SNAREs 1B)

Genes annotated directly: involved in, ISS; IEA; ISO (5):
Snf8, Vcp, Pdcd6ip, Sqstm1, Pik3c3

Further genes annotated to more specific terms (167):
Calm2 Plekhm1 Timm23 Synpo2 Lrba Snap29 Fundc1 Nipsnap2 Tcirg1 Atg10 Emc6 Phb2 Bnip3 Pex2 Ambra1 Stx17 Chmp5 Calm1 Rnf213 Mfn2 Ctsd Spg11 Rb1cc1 Rab1b Rab23
Dnajc16 Rab43 Rab33b Becn2 Vamp8 Mcoln1 Rab1a Diaph3 Atp13a2 Elavl1 Stx12 C9orf72 Chmp6 Acbd5 Ap4m1 Chmp1a Ufm1 Lmx1b Atp2a2 Atg101 Vps39 Trim32 Stbd1 RGD1559575 Tmem41b
Nipsnap3b Atg4c Smurf1 Ufl1 Ifi47 Ykt6 Retreg2 Spata33 Pip4k2b Wipi2 Zfyve26 Chmp3 Elapor1 Arl8b Chmp7 Rtn3 Tom1 Sec62 Ulk2 Chmp4b Gaa Retreg1 Calm3 Eif2s1 Wdr81
Rab19 Gabarapl1 Arhgap26 Pip4k2a Hdac6 Wdr45 Epm2a Rab39a Nipsnap1 Rab33a Afg2b Gba1 Rimoc1 Ifgga2l1 Atg13 Atm LOC134484162 Ubqln2 Nipsnap3a Atg2b Snapin Abi2 Ddrgk1 Atg4d Atp6v0a1
Chmp4c Irgm Igtp Ifgga4l Rab7a Optn Rubcnl Spart Uba5 Gimap6 Psen1 Mfsd8 Atg2a Calcoco2 Wdr45b AABR07001519.1 Tex264 Chmp2a Atg9a Vps11 Vps18 Pdzd8 Clec16a LOC134483037 Wipi1
Rufy4 Traf6 Acbd5l1 Epg5 Lamp2 Atg4a Ubac2 Ogt Ap5z1 Ulk3 Sting1 Ccpg1 Chmp2b Snx14 Chmp1b Arfip2 Atp6v0a4 Pink1 Lgals8 Gabarapl2 Irgq Armc3 Retreg3 Pjvk Prkn
Wdfy3 Tp53inp1 Ube2m Vmp1 Atg9b Snx7 Elp6 Ufc1 Pacs2 Vps33a Gabarap Bcl2l13 Vps16 Aup1 Atg4b Dram1 Pex5

GO term: macroautophagy
The autophagic process that proceeds via the formation of an autophagosome.
Identifier: GO:0016236
Parent terms: is a autophagy
Child terms with annotated genes: mitophagy (52); pexophagy (15); ribophagy (2); aggrephagy (7); nucleophagy (19); reticulophagy (25); glycophagy (11); lipophagy (4); autophagosome-lysosome fusion (22); autophagosome-endosome fusion (1); autophagosome maturation (50); xenophagy (5); autophagosome organization (95)
